# Wernicke-Korsakoff syndrome

Organism: Homo sapiens
Source: Rat Genome Database disease ontology annotations
Evidence codes: IEP expression pattern

A nutritional deficiency disease that is characterized by ophthalmoplegia, ataxia, change in mental status and acute onset of severe memory impairment without any dysfunction in intellectual abilities, and has material basis in thiamine deficiency.

Genes annotated directly (2):
- POMC (proopiomelanocortin): IEP PMID:1650797
- AVP (arginine vasopressin): IEP PMID:2425205; IEP PMID:7662042

Identifier: DOID:10915
Synonyms: alcohol-induced encephalopathy; Korsakoff's amnesic syndrome; Korsakoff's psychosis; Korsakoff's syndrome; Korsakoff Psychosis; Korsakoff syndrome
Parent terms: is a thiamine deficiency disease; is a Memory Disorders; is a Alcohol Amnestic Disorder
